Organism: Homo sapiens
Source: miEAA, miRPathDB GO Cellular component mature

microRNAs (1):
- hsa-miR-484

microRNA set: gamma-tubulin ring complex
